# MP_DISORGANIZED_CORNEA_EPITHELIUM

Organism: Mus musculus
Source: MSigDB 2026.2.Mm, Mammalian Phenotype Ontology

derangement of the pattern of the smooth stratified squamous epithelium that covers the outer surface of the cornea

Members (5):
Arsb, Chuk, Gsdma3, Krt12, Pltp

Exact source: MP:0020859
